Relations of Homo sapiens CLIC1 in MSigDB transcription factor motif sets, through Pathway Commons

CLIC1 has its expression controlled by BACH2; ELF1; ELF2; ESRRA; ETS2; JUN; MAZ; NFE2; SP1; SPI1; SREBF1; TFAP4; ZEB1.